Organism: Homo sapiens
Source: miEAA, NPInter mature

microRNAs (46):
- hsa-miR-495-3p
- hsa-miR-518c-3p
- hsa-miR-497-3p
- hsa-miR-199a-5p
- hsa-miR-6838-5p
- hsa-miR-501-3p
- hsa-miR-15a-3p
- hsa-miR-593-3p
- hsa-miR-424-5p
- hsa-miR-103a-2-5p
- hsa-miR-96-3p
- hsa-miR-503-3p
- hsa-miR-34c-3p
- hsa-miR-503-5p
- hsa-miR-96-5p
- hsa-miR-412-3p
- hsa-miR-449b-3p
- hsa-miR-15b-5p
- hsa-miR-1271-5p
- hsa-miR-190b-5p
- hsa-miR-195-3p
- hsa-miR-199b-5p
- hsa-miR-34a-3p
- hsa-miR-212-5p
- hsa-miR-15b-3p
- hsa-miR-182-3p
- hsa-miR-502-5p
- hsa-miR-1271-3p
- hsa-miR-376b-3p
- hsa-miR-505-3p
- hsa-miR-493-5p
- hsa-miR-5688
- hsa-miR-449a
- hsa-miR-4644
- hsa-miR-151a-3p
- hsa-miR-615-3p
- hsa-miR-16-1-3p
- hsa-miR-199b-3p
- hsa-miR-4311
- hsa-miR-376a-3p
- hsa-miR-424-3p
- hsa-miR-148b-3p
- hsa-miR-132-3p
- hsa-miR-199a-3p
- hsa-miR-190a-5p
- hsa-miR-570-3p

microRNA set: WIPI2
